GO term: dol-P-Man:Man(1)GlcN-acyl-PI alpha-1,6-mannosyltransferase activity
Species: Macaca mulatta
Database: Gene Ontology annotations
Description: Catalysis of the transfer of an alpha-D-mannosyl residue from dolichol-P-mannose to Man(1)-GlcN-acyl-PI, forming an alpha-(1->6)-D-mannosyl-D-mannose linkage. This transfers the second mannose to the GPI precursor.
Identifier: GO:0120563
Synonyms: glycosylphosphatidylinositol-mannosyltransferase II activity; GPI-MT-II activity
Parent terms: is a alpha-1,6-mannosyltransferase activity; is a GPI mannosyltransferase activity
Aspect: molecular function
Evidence codes: IBA biological aspect of ancestor; IEA electronic annotation

Genes annotated directly (1):
- PIGV (phosphatidylinositol glycan anchor biosynthesis class V): enables, IBA; IEA
